Relations of Homo sapiens QRFP in MSigDB transcription factor motif sets, through Pathway Commons

QRFP has its expression controlled by LEF1; MEIS1; POU1F1; RFX1; TFCP2.